Signature: Breast_Folgueira09_26genes
Species: Homo sapiens
Database: GeneSigDB
Description: Table III. Genes less expressed in post-chemotherapy samples (pFDR <0.01 and Fc ò2). Fc (Pre/Post-CT)  fold change of mean relative expression between pre- and post-chemotherapy samples.
Tissue: Breast
Study organism: Human
Platform: Custom cDNA Array
Source paper: PMID 19724859, Table31

Genes (19):
BET1, CNNM3, CSE1L, GALC, GIT1, GLCE, ITPKC, KCTD15, KLK2, LMAN2, METTL3, MRPS17, PBXIP1, PTBP2, SPAG9, SRPRB, VLDLR, ZNF189, ZNF19
